# MAP3K5

Organism: Homo sapiens
Source: Enrichr library KEA 2015
Set type: substrates of a kinase
Resource: http://amp.pharm.mssm.edu/Enrichr

Genes (11):
CDKN1A DAXX MAP2K3 MAP2K4 MAP2K6 MAP3K5 MAPK14 MAPK8 PDPK1 STRAP TNNT2
